Organism: Danio rerio
Source: Gene Ontology annotations
Aspect: molecular function
Evidence codes: IEA electronic annotation; ISS sequence or structural similarity

Genes annotated directly (1):
- baz1b (bromodomain adjacent to zinc finger domain, 1B): enables, IEA; ISS

GO term: histone H2AXY142 kinase activity
Catalysis of the reaction: histone H2AX-tyrosine (position 142) + ATP = (histone H2AX-phosphotyrosine (position 142) + ADP. This reaction is the addition of a phosphate group to the serine residue at position 142 of histone variant H2AX.
Identifier: GO:0140801
Synonyms: gamma-H2AX-S142 kinase activity; histone H2AX-Y142 kinase activity; histone kinase activity (H2AX-Y142 specific)
Parent terms: is a protein tyrosine kinase activity; is a histone H2AX kinase activity
